GO0005484 snap receptor activity
Homo sapiens, miEAA, miRWalk GO mature

microRNAs (38):
- hsa-miR-100-5p
- hsa-miR-106b-5p
- hsa-miR-122-5p
- hsa-miR-1229-3p
- hsa-miR-124-3p
- hsa-miR-1296-5p
- hsa-miR-132-3p
- hsa-miR-155-5p
- hsa-miR-16-5p
- hsa-miR-18a-3p
- hsa-miR-18a-5p
- hsa-miR-18b-5p
- hsa-miR-192-5p
- hsa-miR-193b-3p
- hsa-miR-215-5p
- hsa-miR-22-3p
- hsa-miR-24-3p
- hsa-miR-26b-5p
- hsa-miR-30a-5p
- hsa-miR-30b-5p
- hsa-miR-30d-5p
- hsa-mir-31
- hsa-miR-3200-3p
- hsa-miR-320a-3p
- hsa-miR-324-3p
- hsa-miR-330-5p
- hsa-miR-331-3p
- hsa-miR-335-5p
- hsa-miR-34a-5p
- hsa-miR-373-3p
- hsa-miR-375-3p
- hsa-miR-455-3p
- hsa-miR-505-3p
- hsa-miR-615-3p
- hsa-miR-7-5p
- hsa-miR-708-5p
- hsa-miR-92a-3p
- hsa-miR-93-5p
